immunodeficiency 14
Drosophila melanogaster, Alliance of Genome Resources disease annotations

A combined T cell and B cell immunodeficiency characterized by B- and T-cell abnormalities and onset of recurrent sinopulmonary and other infections in early childhood that has material basis in heterozygous activating mutation in the PIK3CD gene on chromosome 1p36.22.

Identifier: DOID:0111936
Synonyms: activated PI3K-delta syndrome; APDS; APDS (Activated PI3K-delta Syndrome); APD Syndrome; IMD14; p110-delta-activating mutation causing senescent T cells, lymphadenopathy, and immunodeficiency
Parent terms: is a autosomal dominant disease; is a combined T cell and B cell immunodeficiency
Evidence codes: IEA electronic annotation

Associated genes (1):
- Pi3K92E (Phosphatidylinositol 3-kinase 92E): implicated via orthology, IEA based on PIK3CD (Hsa), Pik3cd (Mmu)
